# IMP cyclohydrolase activity

Organism: Arabidopsis thaliana
Source: Gene Ontology annotations
Aspect: molecular function
Evidence codes: IEA electronic annotation

Catalysis of the reaction: IMP + H2O = 5-formamido-1-(5-phosphoribosyl)imidazole-4-carboxamide.

Genes annotated directly (1):
- AT2G35040 (AICARFT/IMPCHase bienzyme family protein): enables, IEA

Identifier: GO:0003937
Parent terms: is a cyclohydrolase activity
